GTP cyclohydrolase binding
Canis lupus familiaris, Gene Ontology annotations

Binding to a GTP cyclohydrolase.

Identifier: GO:0044549
Parent terms: is a enzyme binding
Aspect: molecular function
Evidence codes: IEA electronic annotation

Genes annotated directly (1):
- GCHFR (GTP cyclohydrolase I feedback regulator): enables, IEA
